microRNA set: HYI
Species: Homo sapiens
Database: miEAA, NPInter mature

microRNAs (10):
hsa-miR-187-3p, hsa-miR-205-5p, hsa-miR-29a-5p, hsa-miR-29b-2-5p, hsa-miR-3129-5p, hsa-miR-338-3p, hsa-miR-370-3p, hsa-miR-494-3p, hsa-miR-665, hsa-miR-6893-3p
